PD232442
Homo sapiens, Probes & Drugs

Targets (5):
- ALDH1A1 (aldehyde dehydrogenase 1 family member A1): biochemical pActivity 5.55
- F2 (coagulation factor II, thrombin): biochemical pActivity 6.07
- IMPA1 (inositol monophosphatase 1): biochemical pActivity 4.85
- KMT2A (lysine methyltransferase 2A): biochemical pActivity 4.8
- MEN1 (menin 1): biochemical pActivity 4.8
